Factor: HES1 (hes family bHLH transcription factor 1)
Species: Homo sapiens
Database: ChIP-Atlas target genes
Method: ChIP-seq peaks within 1 kb of the transcription start site, averaged over public experiments; at most 1,000 genes are listed

Genes ranked by mean peak score (982):
TNK2, HES1, GP1BB, BROX, AIDA, G0S2, NPAT, ATM, LONP1, CATSPERD, PLD6, AHI1, CCDC43, MAPK8, TAL1, RTL10, GNB1L, USP9X, TBC1D5, AOPEP, PRUNE2, THAP12, GVQW3, MAPK6, TMEM38A,
SMIM7, COLEC12, RBPJ, ACOT2, HPF1, PTPN1, TIGD1, EIF4E2, UBE2S, TIGAR, CELSR3, MVB12A, GSE1, PPOX, POLM, TXNIP, PPARD, EIF2S1, ATP6V1D, ASIC4, NEUROG3, TCF25, NOL8, CENPP, SOX12,
ZNF292, CABIN1, ANK1, TMCC2, SPATC1L, RCCD1, KDM4C, GTF2A2, PI16, ODAD1, ISG20, MTRFR, MARCHF2, RFX1, ARFGEF2, OVOL2, FKBP5, DACT3, SAYSD1, DNAJB5, SIRT1, CCDC85B, CYB5B, AKAP10, P4HB,
NFATC2IP, SP5, ZBTB40, AIRIM, SYNGR4, MTCH2, THAP7, REV3L, ICAM2, TADA1, POLA2, DNM2, CARNMT1, IBA57, BLCAP, RFESD, P2RX6, GRHPR, SAE1, BIN1, CRTC1, IL1R1, PRAME, RNASEH1, STARD7,
SPTY2D1, NEK2, GRHL3, NAMPT, COXFA4, NEUROG2, KCNAB2, TRMT2A, RANBP1, LZTR1, GALC, MDC1, FOXO3, EN1, GM2A, ESYT2, MOB1B, STX18, VWA7, HPN, COQ8A, CHCHD2, CAST, KDM3A, CSRNP1,
FAM117B, AHCYL2, SS18L2, SEC22C, APLN, ZNF410, RAD23A, MAN2A2, EBP, ATP6V1C1, PCIF1, SLC38A8, SDE2, PACC1, SPINK4, HOXB9, FLVCR1, USP32, HNRNPL, ANGEL2, BIRC6, RAB3GAP1, OSGIN2, RRN3, DNAJB2,
SLC25A36, PIK3R3, FZD1, POLE4, CCT2, HDGF, SACK1A, MFSD8, ABHD18, SMPD1, MEX3B, PGRMC2, SPIN4, TCP11L2, PRPSAP1, ZNF510, USP36, B9D1, STAT6, KCTD9, CDCA2, PTBP3, LRRC61, ACTR3C, CCDC24,
AP1M1, KREMEN2, THNSL1, VILL, ALDOA, NDUFS7, NAT10, ZFP30, TBX19, ESYT3, CUTA, LAGE3, RPS5, PRORP, PPP2R3C, EPS15, PDCL3, USP17L5, USP17L30, USP17L29, USP17L28, USP17L27, USP17L26, USP17L25, USP17L24,
TMEM97, SEPSECS, QTGAL, GYPB, C21orf58, LIG3, HINT1, BSG, SLC35E2A, STX4, ERMAP, ATOH1, TRIB1, NUP155, ABCC5, IGF2BP3, ELF2, DAZAP1, RNF138, GTPBP6, RUNX1T1, KDM1A, PGM2L1, MTHFR, CLCN6,
SARS1, GADD45G, NR6A1, NUP214, ALKBH5, NAPA, BNIP3L, UBAP2L, IFNAR1, CHPT1, LTAP1, HILPDA, SLBP, CRY1, CMIP, CYP51A1, NFE2, MSH5, RAB8A, UFD1, CDC45, HERC1, TRUB2, COQ4, PPIL2,
AP3S1, YJU2, NUP58, DHX40, CTSF, SLC26A11, SGSH, UTP25, TMEM87B, CFAP20, TSC1, GFI1B, PCNT, PAX6, NCR3LG1, IFI16, CSTF1, AURKA, VPS33A, SLC9B1, RPS26, ATAD2, MATR3, PAXBP1, NAB2,
ADARB1, SLFN14, YWHAQ, BTNL10P, ARCN1, CCDC171, PODNL1, GBA1, DCAF15, DLX4, ILF3, RAD50, LRP6, ERI1, TIPARP, HSPA9, HMGCR, HK1, ARF6, RTEL1, ACP5, POLR2B, NOA1, MLST8, MXI1,
GREB1, GET4, ANKRD50, CCNG2, CASS4, WDR74, AGFG2, OXSR1, CAMK2D, LATS1, POLR3B, LYL1, ZNF587, SPNS1, DMXL2, ACSL1, PDPR, C3orf86P, ICAM5, CDKN2D, GPR146, GNB2, ABHD2, TRIP6, PPP1R37,
MRPL45, HDAC6, PGC, TMEM114, SRP9, HLA-E, FNBP1, SGO1, NTMT1, EN2, TMEM14B, ZNF669, RIF1, KDM4B, JUNB, HIBADH, H4C3, FTCDNL1, AK2, DGAT2, ASGR2, CDIPT, MIER1, DNAI4, SELENOW,
ALDH4A1, ZNF408, NRAS, ARHGAP1, TAP1, STX16, PSMB9, PKD1, CPQ, PSMC5, FTSJ3, CELA2A, CCL24, PNPLA8, FKBP8, TRAPPC6A, MAPK1, FAM120B, BLOC1S3, SNRPE, RFX5, TRMT112, PRDX5, EIF2S3, TRIM37,
PPM1D, PPP1R11, TRAPPC9, RUNX1, ALKBH7, UBE2D3, THOC6, PPP1R12B, HCFC1R1, TMCO4, TLE2, PSMD3, WDR43, TOMM34, ZNF44, GPN3, FAM216A, OBSL1, INHA, DDX3X, POLG, JADE1, DYNC2I2, SPI1, POLR2J3,
RIMOC1, DPP3, COL6A1, CDV3, PDIA4, BCAS3, SPATA1, RAB7B, GNG5, PHC2, SUPT3H, PRKCSH, ODAD3, ASH1L, HYLS1, SPRING1, RNFT2, LUC7L2, FMC1-LUC7L2, FMC1, ANKRD36C, ZNF280A, OPA3, IMPDH1, DCLRE1B,
AP4B1, ZCWPW1, MEPCE, CDCA7, MTREX, DHX29, SP8, PDK3, PALD1, BRWD1, KAT5, H4C8, GTF2H4, SDF2L1, PRKAR1A, CPEB2, USP37, CNOT9, AQP3, MED20, BYSL, WASHC2C, VPS26C, TMSB10, POU3F2,
MAPKAPK3, CISH, CCND2, SLC45A4, LOC114841035, FKBP2, SLC39A3, DNAJC13, DHX9, CRKL, CEP85L, ZNF200, STARD9, SLC35E2B, BTN3A1, SLC25A37, PPCDC, SLC33A1, KDM7A, CNPY3, ATP9A, RAB10, NBPF1, B2M, G3BP1,
ZNF764, RGS22, IDH3A, ZNF84, CHAMP1, CD55, MYO18A, TSPAN14, CALM2, TFPT, PRPF31, MPV17, TSPAN4, RBL1, NAPRT, NCOA3, GTPBP3, ELMOD1, UNKL, PIGW, MYO19, JARID2, DDIT4, TCF3, NUDT9,
HAUS5, AMACR, RNF168, DDX39A, KRT77, HMG20B, ZDHHC17, VSTM5, TELO2, PPP1R21, OSGIN1, KIAA1586, FMN1, BAG6, TARDBP, ASCL2, UCP2, TPP1, SRSF3, RBM42, RNMT, GBE1, MIMS1, ATF3, WASHC4,
TBC1D15, PARD6B, EIF5A2, MIDEAS, H4C11, AMIGO2, TTF2, HHIP, KHSRP, RARG, STAU2, SCD, H2AZ2, ARAP1, GTF2A1, EIF4A2, TENT5B, DDX41, ZNF263, COX14, ZNF773, CACYBP, RAC1, SUPV3L1, HERC4,
BCAP29, ZMAT2, SLC38A1, TTC39A, LSM14B, CAMKK1, CEP63, ANAPC13, PSMD6, PMVK, DDOST, ZNF451, S100Z, NFE2L2, PIM2, MRFAP1, ID3, ATL3, RAD9A, FAM86B1, CDK4, TBCE, PPIA, LGR6, DGCR6L,
APRT, ZCCHC24, UBASH3A, HNRNPUL1, PROSER3, NME1-NME2, NME1, HSPB6, GYPE, DHX8, RHOT1, MRPS18B, EPOP, RRAS, MAST4, CTR9, MRPS33, HDAC4, TRAPPC14, ZNF335, KIF22, DGCR8, TK1, SERPINB9, SAGE1,
RAD54B, PLAAT5, FSBP, CT45A10, LAMP1, BNIP3, TOP2B, SORD, PRPF40A, IMPA2, HLA-DRA, ARL6IP6, CCNL2, CCDC174, RBM48, PEX1, PRKCI, H2AC15, SELENOI, PITHD1, MST1, ADGRF3, UVRAG, SS18, LRCH4,
HMGB2, FBXO24, RBM28, PSME3, ANKHD1-EIF4EBP3, ANKHD1, NRSN2, EIF3E, RHBDL1, NRL, L3HYPDH, JKAMP, DCAF11, ZNF891, ZNF10, PEAK1, HMG20A, CISD2, ATP13A3, ZNF69, SH2B1, MRPL37, GRHL2, CYB5R5, GIPC1,
DHRS13, CDS1, WDR62, THAP8, SLC35A4, NAGA, APBB3, TCAF1, MROH1, TNPO3, SLC27A4, GAS2L3, DMTN, STAT3, GPAT3, FRAT2, EVI5L, CKAP5, YARS1, SPOP, S100PBP, POGLUT2, HNRNPM, GAGE2C, GAGE2B,
GAGE2A, FABP6, CBLL1, BIVM, PSMD9, HPD, TNPO2, RTRAF, RINT1, PGD, BAHCC1, VCP, SMAP2, LOC388282, DOHH, BPGM, ATAD3A, VARS1, SCAPER, DYM, BTG2, ZNRF2, WDR91, ULBP1, SLC7A8,
SLC25A38, RAB39A, SPOCD1, UBE2QL1, TOR1A, TIMM17A, NR1H3, GDF2, ACP2, ZNF512, MGRN1, DHDDS, ZNF652, MYADM, IRF7, EXOSC5, BCKDHA, ARHGEF6, UBE2B, RPL32, CDKL3, AATF, ZNF687, UBE2N, PRLH,
NICN1, ATP5F1B, ATF7-NPFF, ATF7, ZNF497, USP17L18, USP17L11, SPSB3, RNF121, PICK1, LOC100133315, GPANK1, CSNK2B, CNPY2, PLAAT3, MCOLN1, LBR, ELAPOR2, TXNL4B, SLC25A45, RPL27, DHX38, CIB3, UBIAD1, SLX1B,
SLX1A, POM121, MVK, BOLA2B, BOLA2, PDXP, MLEC, HMX3, HIGD1A, SRSF1, SLC7A6OS, PRMT7, PHPT1, HES4, EXOG, PPP5D1P, PGBD4, EMC7, CALM3, MTF2, HNRNPA0, COPS7A, UBE2L3, RPS19, POLR2J2,
OR8G2P, LEO1, CCNT1, ZNF668, ZNF646, FOXK1, BTN3A2, UTP3, MDM4, GSDMD, FDPS, CCAR1, BTN2A2, BRAP, ACAD10, DYNLT4, SPAST, CBFA2T2, BTBD19, BAZ1B, ZNF260, SLC35B1, SCP2, RABEP2, PCBP2,
NEMP1, LENG9, FANCD2, TXNDC12, PHF19, HMGN4, HACL1, FAM156B, FAM156A, BTF3L4, BTD, AQP10, VTA1, SYF2, RPS8, NMBR, LAMTOR5, INTS4, FEM1A, CCT5, ATPSCKMT, XAB2, THOC7, OGG1, NUCKS1,
ISG15, ATXN7, ATP2C1, ARHGAP45, ABCF1, SMIM14, PAK1IP1, NOCT, NEU1, MLH1, GYPA, EPM2AIP1, C6orf52, PRPF3, SP1, PLEKHG2, OSGEP, LRFN4, CHRNA7, APEX1, TTC9C, TMEM259, KLHL20, HNRNPUL2, C19orf48P,
ITGB3BP, EFCAB7, ECE1, CENPM, ZBTB5, SIRT4, RPLP0, NUDT13, ARRB2, TMC6, PAIP2, NPM1, CCDC97, TSFM, C2CD2, BCLAF1, TP53BP1, TMEM52, SLC25A33, SAMD4A, MYO1C, MAZ, ATF2, HSD17B11, HPS5,
GTF2H1, ZNF444, PPIH, MRPL40, HIRA, DUS3L, KMT2D, INKA2, DDX20, CDK5RAP2, BLOC1S5, BHLHE40, TMEM102, VPS45, TIMM10, STAT2, SNX12, MRPS18C, HELQ, EHBP1L1, B4GALT4, SMG8, NBEAL2, KIF20A, BRD8,
SIKE1, HNRNPR, VAT1, PAX9, BTN2A1, UBE2Q1, STARD10, PEX16, HUS1, CNOT3, AGPAT4, TPRA1, SF1, RUVBL2, RRP1, MRPL24, MPV17L2, GYS1, ZNF391, ZDHHC12, YTHDC1, TUT1, PRDX1, APPBP2, SLC31A1,
FKBP15, METTL13, DNAJC16, DERL3, ADCY3, SPMIP8, SF3A3, PINX1, LARS1, DAGLB, CNTRL, C5, RNF103-CHMP3, RMND5A, CSDE1, CEP85, VARS2, RNF125, PSMB4, MCM7, AP4M1, TOP3B, KIFC1, GPR137, EIF3B,
CYB561D1, TRIM23, TRAPPC13, SLC27A6, SHLD3, MED18, C19orf25, BRIP1, ARTN, ACCS, POT1, NASP, HPS6, HDGFL2, TOMM5, TMEM123, MICU1, TNFSF9, CCT8, TCFL5, HSP90AB1, C1orf74, MTERF1, ATP6V0E2, INO80B,
ZNF830, CCT6B, ZWINT, MAST2, COPS4, PTEN, CTNND2
